Cell type: Conventional dendritic cell 1(cDC1), Anogenital tract
Species: Homo sapiens
Database: CellMarker 2.0
Papers: Human Dendritic Cell Subsets, Ontogeny, and Impact on HIV Infection. Frontiers in immunology 2019 (PMID 31156637)
Tissue: Anogenital tract
Condition: normal

Marker genes (6):
- HLA-DR: review (PMID 31156637)
- THBD (thrombomodulin): reported as CD141; review (PMID 31156637)
- XCR1 (X-C motif chemokine receptor 1): review (PMID 31156637)
- CADM1 (cell adhesion molecule 1): review (PMID 31156637)
- ITGAE (integrin subunit alpha E): reported as CD103; review (PMID 31156637)
- CLEC9A (C-type lectin domain containing 9A): review (PMID 31156637)
